Organism: Caenorhabditis elegans
Source: WormEnrichr library Anatomic Associations WormBase 2018
Set type: genes associated with an anatomical structure

Genes (28):
cam-1, coel-1, coq-8, dbl-1, dkf-2, efn-2, fax-1, flp-1, gcy-29, inx-12, inx-18, inx-19, inx-2, inx-6, inx-7, inx-8, inx-9, let-60, ncs-1, ntc-1, sox-2, tax-6, unc-42, unc-47, unc-7,
unc-9, vab-2, vab-8

Gene list: AVKR(WBbt:0003844)
